Organism: Homo sapiens
Source: Probes & Drugs

Targets (12):
- FTL (ferritin light chain): biochemical pActivity 5.55
- LMNA (lamin A/C): biochemical pActivity 4.9
- MEN1 (menin 1): biochemical pActivity 5.3
- MAPK1 (mitogen-activated protein kinase 1): biochemical pActivity 4.7
- NPSR1 (neuropeptide S receptor 1): biochemical pActivity 4.9
- TSHR (thyroid stimulating hormone receptor): biochemical pActivity 4.4
- SKA: biochemical pActivity 5.73
- ALDH1A1 (aldehyde dehydrogenase 1 family member A1): biochemical pActivity 4.6
- POLB (DNA polymerase beta): biochemical pActivity 4.4
- RORC (RAR related orphan receptor C): biochemical pActivity 5.58
- IMPA1 (inositol monophosphatase 1): biochemical pActivity 5.2
- KMT2A (lysine methyltransferase 2A): biochemical pActivity 5.3

Compound: WAY-309643
